Organism: Arabidopsis thaliana
Source: Gene Ontology annotations
Aspect: molecular function
Evidence codes: IBA biological aspect of ancestor; IDA direct assay; IEA electronic annotation; IMP mutant phenotype

Genes annotated directly (1):
- AT3G26380 (Melibiase family protein): enables, IDA PMID:28981776; IMP PMID:28981776; IEA

Genes annotated directly: enables, IEA (248):
BGLU44, CEL5, XTH8, AT3G55780, XTH13, BGLU32, AT3G47050, BGAL8, AT5G42720, AT3G10890, DBE1, AT2G05790, AGAL2, AT3G46570, HEXO3, AT3G04010, XTH33, AT1G78060, BGLU5, AT4G29360, AT4G34480, GH9B11, XTH26, GH9B13, GH9C1,
GH9A4, BGAL9, AT3G56310, CWINV5, BGLU43, XTH14, AT1G09010, AT3G19620, AT2G16730, XTH20, AGAL1, BGAL3, AT3G26130, GH9B12, AT5G18220, PEN2, AT3G15800, XTH1, AT4G10060, AT5G67460, GH9B1, XYL4, ATBFRUCT1, AT3G07320, AT5G20870,
AT3G47040, AT3G10900, AT3G62710, MAN1, AT5G64790, AT4G18340, AT2G04060, AT2G39640, BXL1, XTH19, AT1G33700, XTH10, FRUCT5, AT2G27500, BETAG4, XTH11, BGLU34, BGLU4, BGAL4, RSW3, GH9B18, BGLU24, GH9B7, GH9B16, AT2G19440,
BGLU40, AT3G13560, XTH3, AT5G56590, MAN7, AT5G55180, AT3G30540, AT5G10560, GH9B8, AT4G08160, SBE2.1, BGLU15, XTH6, BGLU28, BGAL17, XTH2, AT3G54440, AT5G20950, TCH4, MEE48, AT4G17180, AT3G23770, GH9B5, AT4G26830, AT5G17500,
AT1G62660, MUM2, BGAL12, AT1G32860, GH9C3, cwINV6, AT1G30080, XTH17, AT3G24330, BGLU9, BGLU3, XTH12, AT4G31140, BGLU33, ISA1, KOR2, AT3G42155, MAN6, AT4G19770, BGAL2, XTH21, XTH25, SBE2.2, BGLU41, AT1G11820,
GH9B17, BGLU16, AT5G16700, HEXO1, BGAL16, BGLU21, BGLU7, AT4G33830, BGLU35, ISA3, BGLU18, AT1G33220, AT4G33840, BG5, BGAL15, AT3G49880, AT3G24180, BGAL14, BGAL1, AT2G01630, AT3G47010, BGLU6, AT5G24318, XTH9, AT5G04885,
AT4G33860, XTH18, TGG1, GH9B14, CEL3, BGLU12, PYK10, AT1G66250, BGLU36, BGLU42, BGLU22, BXL2, AT5G20940, BGAL10, BGAL11, MAN2, BGAL5, DIN2, AT4G38300, BGLU2, BGLU1, XTH28, BGLU19, XTH15, XTH31,
GH9B15, AT4G16260, AT3G61810, BGLU17, AT4G38650, XTR6, GH9B10, AT2G14690, MAN5, BGAL7, TGG3, AT1G64760, AT5G20390, BGLU10, AT2G26600, AT3G55430, RXF12, BG3, AT4G33810, GH9C2, ATA27, BGLU45, BGLU27, BGLU14, XTH7,
GH9B9, TGG2, EXGT-A3, GH9A3, BGLU13, AT1G77790, BXL3, BG_PPAP, LDA, GH9B6, AT1G77780, AT5G58090, AT1G10050, BGLU46, BG1, XTH4, BGL2, XTH32, AT5G67540, CHIA, AT5G49900, XTH16, XTH30, CEL2, BGLU11,
CWINV2, BGLU25, BGLU31, cwINV4, XTH29, AT2G16230, AT4G33820, AT3G26140, BGLU29, AT5G58480, AT3G42153, AT3G47000, GH9A1, BGLU8, HEXO2, AT5G20560, BGLU47, AT1G13130, AT5G09700, XTH24, XTH5, AT2G04062, ATBETAFRUCT4

Genes annotated directly: enables, IEA; IBA (4):
HGL1, XYL1, AT5G11720, AT3G45940

Further genes annotated to more specific terms (142):
A/N-InvA, A/N-InvB, A/N-InvC, A/N-InvD, A/N-InvF, ADPG1, AMY1, AMY2, AMY3, ASD1, ASD2, AT1G02360, AT1G02460, AT1G05650, AT1G05660, AT1G10640, AT1G17150, AT1G18310, AT1G19170, AT1G23460, AT1G24320, AT1G27520, AT1G43080, AT1G43090, AT1G43100,
AT1G48100, AT1G56680, AT1G56710, AT1G60590, AT1G65570, AT1G68470, AT1G70500, AT1G78400, AT1G80140, AT1G80170, AT2G15450, AT2G15460, AT2G15470, AT2G23900, AT2G26620, AT2G33160, AT2G40310, AT2G43580, AT2G43590, AT2G43600, AT2G43610, AT2G43620, AT2G43860, AT2G43870, AT2G43880,
AT2G43890, AT3G06770, AT3G07820, AT3G07830, AT3G07840, AT3G07850, AT3G14040, AT3G15720, AT3G16850, AT3G26610, AT3G26720, AT3G42950, AT3G47540, AT3G48950, AT3G57790, AT3G59850, AT3G61010, AT3G61490, AT3G62110, AT4G00890, AT4G01700, AT4G01890, AT4G13760, AT4G18180, AT4G19720,
AT4G19730, AT4G19750, AT4G19760, AT4G19800, AT4G19820, AT4G20040, AT4G23500, AT4G23820, AT4G32370, AT4G32375, AT4G32380, AT4G33440, AT4G35670, AT5G12950, AT5G12960, AT5G13980, AT5G14650, AT5G15870, AT5G17200, AT5G27530, AT5G39910, AT5G41870, AT5G43710, AT5G44830, AT5G44840,
AT5G47000, AT5G48140, AT5G49215, AT5G66150, BAM1, BAM2, BAM5, BAM6, BMY3, CHI, ChiC, CINV1, CINV2, CT-BMY, CYL1, ENGase85A, ENGase85B, EP3, FUC1, FUC95A, FXG1, GCS1, GMII, GUS1, GUS2,
GUS3, HCHIB, INV-E, INVH, MNS1, MNS2, MNS3, PARG2, PGA4, PGAZAT, QRT2, QRT3, SFR2, SIP2, TEJ, TPPD, TRE1

GO term: hydrolase activity, hydrolyzing O-glycosyl compounds
Catalysis of the hydrolysis of any O-glycosyl bond.
Identifier: GO:0004553
Synonyms: O-glucosyl hydrolase activity
Parent terms: is a hydrolase activity, acting on glycosyl bonds
Child terms with annotated genes: lysozyme activity (1); beta-fructofuranosidase activity (17); chitinase activity (21); poly(ADP-ribose) glycohydrolase activity (2); polygalacturonase activity (69); cellulase activity (29); limit dextrinase activity (1); mannosidase activity (19); galactosidase activity (27); glucosidase activity (127); trehalase activity (2); fucosidase activity (4); hexosaminidase activity (4); amylase activity (9); glycosylceramidase activity (4); thioglucosidase activity (8); isoamylase activity (3); mannosyl-glycoprotein endo-beta-N-acetylglucosaminidase activity (3); endo-alpha-N-acetylgalactosaminidase activity (9); alpha-L-arabinofuranosidase activity (12); glucuronidase activity (3); galacturan 1,4-alpha-galacturonidase activity (2); pullulanase activity (1); fructan beta-fructosidase activity (2); beta-glucanase activity (2); alpha-D-xyloside xylohydrolase activity (3); xyloglucan 1,6-alpha-xylosidase activity (1); xylanase activity (25); beta-L-arabinofuranosidase activity (2)
